# hypothalamus development

Organism: Sus scrofa
Source: Gene Ontology annotations
Aspect: biological process
Evidence codes: IEA electronic annotation

The progression of the hypothalamus region of the forebrain, from its initial formation to its mature state.

Genes annotated directly: involved in, IEA (5):
RAB3GAP1, NKX2-1, CTNNB1, UQCRQ, NKX2-6

Further genes annotated to more specific terms (8):
- HAP1 (huntingtin associated protein 1)
- SEMA3E (semaphorin 3E)
- PLXNA3 (plexin A3)
- NDNF (neuron derived neurotrophic factor)
- NRP1 (neuropilin 1)
- PLXNA1 (plexin A1)
- FOXB1 (forkhead box B1)
- NRP2 (neuropilin 2)

Identifier: GO:0021854
Parent terms: is a animal gross anatomical part developmental process; part of diencephalon development; part of limbic system development
Child terms with annotated genes: hypothalamus cell migration (7); hypothalamus cell differentiation (7)
